Organism: Homo sapiens
Source: Harmonizome dataset DisGeNET Gene-Disease Associations
Set type: disease
Association: gene-disease associations curated from genetic association studies
Measurement: genetic association by data aggregation from genome-wide association and other genetic association studies

Genes (391):
ABCB1, ABO, ACKR3, ACTB, ACTN4, ACVR1C, ADAM12, ADAMTS20, ADH1B, ADH4, AGR3, AHR, AKT1, ALDH1A1, ANXA6, APC, APOA1, APOBEC3C, APOC1, AQP4, AQP5, AR, ARHGDIA, ARID1A, ASAH1,
ATF4, ATM, ATP6AP2, AURKA, BAG1, BCL2, BECN1, BMI1, BRAF, BRCA1, BRCA2, BRD8, BUB1B, CASP3, CAV1, CBX7, CCL2, CCL27, CCN1, CCND1, CCND2, CD14, CD163, CD1A, CD274,
CD28, CD34, CD44, CD68, CD82, CDH1, CDH22, CDKN1A, CDKN2A, CDX2, CEACAM5, CHCHD2, CHD1L, CHI3L1, CHUK, CKAP4, CLDN4, CLDN7, CMA1, CNKSR2, CNTROB, COL4A1, COL5A1, COP1, COX5B,
CRABP2, CST6, CSTA, CTBP1, CTCF, CTHRC1, CTNNB1, CTNND1, CTSD, CXCL12, CXCL14, CXCL8, CXCR2, CXCR4, CYP19A1, DCN, DCTN4, DDX5, DGCR8, DHCR24, DHRS11, DKK3, DNAJB6, DNAJC2, DNMT1,
DPEP1, EGFL7, EGFR, EGLN2, EIF3A, EIF4E, ELP3, ENO1, ERBB2, ERBB3, ERBB4, ESR1, ESR2, ESYT1, ETS1, EZH2, FABP4, FABP5, FBL, FBXO39, FGFR1, FGFR2, FGFR4, FHIT, FMO2,
FN1, FOXF1, FOXM1, FOXO3, FOXP3, FST, FUT3, GAL3ST1, GATA3, GATAD2B, GDF10, GJB2, GLI1, GLI2, GPER1, GPX3, GPX4, GRK2, GSTM1, GSTP1, GSTT1, GTF2H1, HAVCR2, HDAC3, HGF,
HIC1, HIF1A, HNRNPU, HOXD10, HPGDS, HPSE, HSD17B12, HSD17B13, HSD17B7, HSPA5, HSPE1, IDH1, IGF1R, IGSF1, IL17A, IL1B, ILRUN, INSIG2, IRF1, IRF5, IRS1, ITIH5, JAG1, KDM2A, KDM5B,
KHDRBS1, KIT, KL, KLB, KLK10, KRAS, KRT8, LAG3, LCN2, LGALS1, LGALS3, LILRB1, LIN28B, LMLN, LMNA, LMO4, LOC102723407, LOC102724971, LOC105371045, LOX, LPAR2, MAD2L1, MAOA, MAP4K1, MAPK8,
MAS1, MCAM, MCAT, MCPH1, MCTS1, MDM2, MGMT, MKI67, MKNK1, MLH1, MMP1, MMP11, MMP14, MMP2, MMP9, MMRN1, MPL, MRC2, MSH2, MSMB, MSR1, MST1, MT-CO2, MT1E, MT1F,
MTA1, MUC1, MUC2, MUC5AC, MUC6, MXI1, MYC, MYLK, NAA25, NAMPT, NCOA4, NDUFS3, NEK2, NES, NEU1, NEURL1, NHERF1, NKD1, NME1, NOB1, NOP2, NOP53, NOTCH1, NOTCH2, NOTCH3,
NOTCH4, NR5A2, NSD3, NSUN5, NUDT2, NUP62, NUS1, OSM, P2RX5, PAK2, PCDH10, PCNA, PDCD1, PDCD4, PDGFB, PDPN, PECAM1, PFKFB4, PGR, PIK3CA, PIK3CB, PIK3CD, PIK3CG, PIP5K1C, PLAU,
PLCB2, PNPO, POFUT1, POLD3, POSTN, PRKCA, PRKCB, PRKCZ, PRKD1, PRLR, PROCR, PRPF38B, PRRT2, PRSS3, PSIP1, PSMD10, PTGER1, PTGS2, PTH1R, PTHLH, PTK6, PTPN11, PTTG1, RAB25, RAC1,
RAD51, RASA1, RB1, RB1CC1, RBM39, RGN, RHBDF1, RHOBTB2, ROS1, RPE65, RPL17, RPL17-C18orf32, RUNX3, S100A6, SAT2, SATB1, SEC62, SELE, SERPINB5, SERPINE1, SERPINF1, SIM2, SKP2, SLC12A9, SLC16A1,
SLC35B2, SLC39A6, SLIT2, SMAD4, SMARCA4, SMR3A, SMUG1, SMURF2, SNAI1, SNAI2, SNCA, SNCG, SOD2, SOX18, SPA17, SPATA2, SPHK1, SPP1, SQSTM1, ST8SIA1, STAT3, STAT5A, SULF2, SYK, TACC2,
TACSTD2, TBC1D9, TCHP, TES, TET1, TET2, TFF1, TGFB1, THBS1, THRA, TIAM1, TIGIT, TIMP1, TIMP2, TIMP3, TIPE3, TMBIM6, TMPRSS13, TNFAIP8, TNFRSF11B, TNFRSF18, TNFRSF6B, TNFSF12, TNFSF12-TNFSF13, TP53,
TP63, TPM4, TRA, TWIST1, TYRO3, UGCG, USP28, UVRAG, VASP, VEGFA, VTCN1, VWF, WDR1, WNT1, XIAP, ZEB1

Set: Invasive Ductal Breast Carcinoma
Link: https://www.disgenet.org/browser/0/1/0/C1134719
